Experiment (factor, cell type, genome): NR2C2 K562 HG19
Species: Homo sapiens
Database: ChEA3, ENCODE ChIP-seq library
Content: genes bound by the factor in one ENCODE ChIP-seq experiment

Putative targets (356):
ABCB10, ACBD3, ACO2, ADAT3, ADGRF3, AFG2A, AGPS, AIDA, ALKBH1, ANKIB1, ANKRD30BL, ANKS3, ANXA11, AP4B1, ARFRP1, ARL6IP6, ARSK, ASB8, ATP11A, ATP5ME, ATP5PF, ATP6V1A, AURKA, BANF1, BATF2,
BAZ1B, BRD3OS, BRD9, BROX, BSDC1, C2CD5, C8G, CARF, CCDC12, CCDC142, CCDC146, CCDC47, CCDC51, CCDC59, CCT8, CDKL3, CENATAC, CHMP4B, CLNS1A, CNOT2, CNOT9, COG3, COPS4, COX17, COX19,
CPPED1, CPSF4, CSNK1G1, CSTF1, CSTF3, CTR9, CWC15, CYP20A1, DCLRE1B, DCP1B, DCTN5, DCTN6, DDX42, DHX35, DHX57, DHX8, DIS3L2, DNAJA2, DNAJC11, DNAJC14, DPCD, DPH1, DPH7, DPP9, DUS1L,
DUS3L, DYNC2I1, EBAG9, ECSIT, EHMT1, EIF1AD, EIF2B3, EIF3M, ERCC4, ERI3, EXOC2, EYA3, FAM114A2, FAM193B, FAN1, FBXL15, FBXL19, FBXL19-AS1, FBXO30, FBXW5, FKBPL, FRS2, FTSJ3, GABPA, GALNT4,
GCC2, GCN1, GFM1, GINS3, GLRX3, GMPR2, GOLGB1, GORASP1, GPHN, GPR107, GPS2, GTF2F1, HDGF, HEATR5A, HEXD, HFM1, HIPK1, HIPK2, HMGXB4, HNRNPUL2, HNRNPUL2-BSCL2, HPD, HUS1, IFT20, IKZF2,
IMPACT, INO80, INO80B, INO80B-WBP1, IQCK, KCTD16, KDM4D, KDM8, KIAA0319L, KIAA0825, KLHDC10, KRAS, KRIT1, LACTB, LARP4, LAS1L, LNP1, LPXN, LRIF1, LRP12, LRRFIP2, LSM7, LYSMD1, MANBAL, MAP3K11,
MASTL, MCRS1, MFAP3, MIR4664, MIR4754, MIR663A, MIR663B, MLST8, MORC2, MORN2, MRPL33, MRPL4, MRPL43, MRPL53, MRPS10, MRPS15, MRPS23, MRPS28, MSANTD4, MTRF1, NAA20, NAA50, NACA, NACC1, NCDN,
NDUFA5, NDUFB7, NEDD8, NEDD8-MDP1, NEK2, NEK9, NFS1, NFXL1, NOL7, NUDT6, NUP107, NUP37, PAK4, PALB2, PARL, PCBP1, PCBP1-AS1, PCBP2, PCNX3, PDCD5, PET117, PEX1, PEX13, PEX14, PEX16,
PGD, PHF12, PHF5A, PHRF1, PIKFYVE, PLA2G15, PLEKHJ1, PMPCB, PNPLA4, POC1B, POC1B-GALNT4, POLL, POMT1, PPIH, PRDM4, PRPF40A, PRPF6, PRRT3, PSD, PSMA6, PSMB7, PSMC5, PSMD14, PSMD3, PSMD9,
PSMG4, PTAR1, PTCD1, PUS10, RAD54L, RAF1, RALA, RANBP1, RANBP9, RASAL2, RBM48, RBSN, RIF1, RNF121, ROMO1, RPF1, RPL22, RPL27, RPL35, RPL37, RPRD1B, RPS14, RPS15A, RPS20, RPS21,
RPS25, RPS26, RPS3A, RPS5, RPS6KC1, RSRC1, RWDD1, S100PBP, SACK1H, SAMD10, SART1, SCAMP4, SCAP, SCNM1, SDHD, SDR39U1, SELENOI, SEPTIN1, SF3A2, SF3B4, SHPRH, SIGLEC8, SKIC3, SLC25A6, SLF1,
SLIRP, SMARCD2, SMYD5, SNORD54, SNRNP200, SNRPA1, SNRPB2, SNRPF, SNX18, SNX29, SPATA2, SPPL2B, SRP72, SRSF6, SURF6, TAF2, TAF3, TAF5L, TAOK3, TBC1D14, TBC1D22A, TBCD, TBXAS1, TCEA1, TENT2,
THAP1, TIMM8B, TIMMDC1, TMA7, TMBIM4, TMCO1, TMED10, TMEM101, TMEM134, TMEM167B, TMEM198B, TMEM25, TNFAIP1, TOMM70, TPK1, TRAPPC4, TRIP13, TRMT1, TRMT2A, TSR2, TTC21A, TTC31, TTC9C, TTI1, TTLL1,
TUG1, TYW5, U2SURP, UBE2G2, UBL5, URB2, USP37, USP38, UTP23, VAMP4, VPS13D, VPS28, VPS72, WDR12, WDR13, WDR45B, WDR7, WTAP, YARS1, YIPF5, YME1L1, ZBTB6, ZFP91, ZFP91-CNTF, ZFR,
ZGPAT, ZMIZ2, ZNF3, ZNF513, ZNHIT2, ZNHIT3
